# PD218396

Organism: Homo sapiens
Source: Probes & Drugs

Targets (6):
- CA2 (carbonic anhydrase 2): biochemical pActivity 6.86
- CA1 (carbonic anhydrase 1): biochemical pActivity 6.08
- CA4 (carbonic anhydrase 4): biochemical pActivity 6.17
- CA9 (carbonic anhydrase 9): biochemical pActivity 7.08
- CA12 (carbonic anhydrase 12): biochemical pActivity 7.26
- CA7 (carbonic anhydrase 7): biochemical pActivity 6.33
